# BL4928 (TRIM37)

Organism: Homo sapiens
Source: Harmonizome dataset NURSA Protein Complexes
Set type: protein complex
Association: protein-protein complex associations by identification of protein in complex recovered using IP-MS
Measurement: protein complex by immuno-precipitation followed by mass spectrometry

Genes (42):
ACTG1 ACTG2 ATF7IP CCAR2 DLAT DSP FHL3 FLII FLNA GPSM1 GTF2I HNRNPU HSPA1B HSPA1L HSPA2 HSPA5 HSPA6 HSPA8 LGALS13 LMNA LYZ MAD1L1 NOL4 NUMA1 PCBP2
RAI14 RBBP7 RPS28 RPS3 SPTAN1 TARDBP TOP2A TRIM28 TRIM37 TUBA1C TUBA3E TUBB TUBB2A TUBB6 VIM WDR44 XRCC6
